Gene set: MAP3K3
Species: Homo sapiens
Database: Harmonizome dataset Hub Proteins Protein-Protein Interactions
Description: mitogen-activated protein kinase kinase kinase 3. This gene product is a 626-amino acid polypeptide that is 96.5% identical to mouse Mekk3. Its catalytic domain is closely related to those of several other kinases, including mouse Mekk2, tobacco NPK, and yeast Ste11. Northern blot analysis revealed a 4.6-kb transcript that appears to be ubiquitously expressed. This protein directly regulates the stress-activated protein kinase (SAPK) and extracellular signal-regulated protein kinase (ERK) pathways by activating SEK and MEK1/2 respectively; it does not regulate the p38 pathway. In cotransfection assays, it enhanced transcription from a nuclear factor kappa-B (NFKB)-dependent reporter gene, consistent with a role in the SAPK pathway. Alternatively spliced transcript variants encoding distinct isoforms have been observed. [provided by RefSeq, Jul 2008] (NCBI Entrez Gene Database, 4215)
Link: http://www.ncbi.nlm.nih.gov/gene/4215
Set type: hub protein
Association: protein-hub protein associations from aggregated protein-protein interaction data
Measurement: association by data aggregation

Genes (220):
VIM TUBA3C TUBB3 TUBA1A MAP3K5 TUBB2B ACTA2 CCM2 CCT4 HSPA1L IQGAP2 SUGT1 SCO2 HNRNPH1 TUBB6 WNK1 DLG1 NFKBIA CCT2 CCT5 TUBB4A HSPA2 TFG PFDN1 ZBTB16
H4C11 CALM2 MAP3K7 CAPZB PAK1 MYH9 HSPA6 YWHAQ PAK2 PDRG1 CLTC PRKDC XPOT MYO6 PPP1CA CPVL PFDN5 MYO1B HSP90AB1 RPS6KA3 MAPK8IP1 H4C3 PPP1CC TCP1 HSP90AA2P
SGK1 GNAI3 SLC25A6 LGALS7B UBA52 CALM1 FLNA H4C4 PRKCA VWF TRAF6 MAP2K6 EEF1A2 BRCA1 MATR3 PPP1R12A IQGAP1 H4C8 RIPK1 LONP1 MAP2K1 MYO1C HSPA1A ACTB BAG5
MCC CFL2 ST13 YWHAG MAP2K3 HAX1 H4C14 RUVBL2 MYL12A TUBB2A IKBKB LIMA1 RPS27A CAPZA1 PYGM COPS5 TUBA1C HSPA1B MYLK2 HSPA5 FASN RNF126 CGA YWHAZ CNOT9
SPTBN1 HSPA4 MAP2K5 CDC37 PFKL PCBD2 STUB1 H4C13 RAI14 IKBKG AKT1 YWHAE ST13P4 RPS16 ACTN4 EPPK1 MYL6 H4C16 UACA H4C2 MARK2 RPS27L UXT H4C1 SPTAN1
CCT7 MYO1D SPAG9 NTRK1 PRKACA SGK2 CHUK VCP ATP5F1A AKAP8L RIPK4 HSPA9 HSP90AA1 PHGDH SLC25A5 MAP4K3 C1QBP GNAI2 YWHAH H4C9 H4C15 CCAR2 TRAF7 TMOD3 MAP3K2
AIFM1 DNAJC7 PFDN4 MYO1A SEC16A PPP2R1B DDB1 S100A8 RPL17 TUBB H4C6 H4C5 DNAAF10 CALM3 HSPA8 SCRIB SMARCC2 CSF1 PFDN6 MAP2K4 PFDN2 H4C12 RCAN1 CCT8 DNAJB4
IARS1 PIH1D1 BAG2 CCT6A SQSTM1 RUVBL1 MAP3K3 LGALS7 GAPDH MYH10 UBC LYN CAD DBN1 PSME3 DNAJB1 S100A7 CCT3 UBB RPL23 MPRIP TUBA4A CORO1C NUDC DNAJA1
GAB1 MARS1 DNAJA3 SGK3 VBP1 GNB2 PPP2R1A YWHAB ALK RPS27 ACTG1 TUBA3D SCIN EEF1A1 TIMM50 RPAP3 ABCA4 GNB1 PLOD1 UBL4A
